GO0048261 negative regulation of receptor mediated endocytosis
Homo sapiens, miEAA, miRWalk GO mature

microRNAs (17):
- hsa-miR-1-3p
- hsa-miR-101-3p
- hsa-miR-103a-3p
- hsa-miR-122-5p
- hsa-miR-124-3p
- hsa-miR-128-3p
- hsa-miR-132-3p
- hsa-miR-142-3p
- hsa-miR-155-5p
- hsa-miR-181a-5p
- hsa-miR-194-5p
- hsa-miR-30a-5p
- hsa-miR-30c-5p
- hsa-miR-335-5p
- hsa-miR-34a-5p
- hsa-miR-652-3p
- hsa-miR-98-5p
